Organism: Mus musculus
Source: Enrichr library MGI Mammalian Phenotype 2017
Set type: genes associated with a phenotype

Genes (18):
Adcy10, Adgrg2, Ap1g1, Atp1a4, Best1, Csnk2a2, Egr4, Eno4, Foxi1, Fshr, Gpx4, Mns1, Odf2, Pla2g3, Septin4, Slc26a8, Taf7l, Zfp42

Set: MP:0009237 kinked sperm flagellum
